microRNA set: GO0001508 regulation of action potential
Species: Homo sapiens
Database: miEAA, miRWalk GO mature

microRNAs (10):
hsa-miR-1-3p hsa-miR-125b-5p hsa-miR-128-3p hsa-miR-142-3p hsa-miR-192-5p hsa-miR-21-5p hsa-miR-215-5p hsa-miR-335-5p hsa-miR-7-5p hsa-miR-877-3p
